rRNA (adenine-N6-)-methyltransferase activity
Canis lupus familiaris, Gene Ontology annotations

Catalysis of the reaction: adenosine in rRNA + S-adenosyl-L-methionine = H+ + N(6)-methyladenosine in rRNA + S-adenosyl-L-homocysteine.

Identifier: GO:0008988
Parent terms: is a N-methyltransferase activity; is a rRNA (adenine) methyltransferase activity
Aspect: molecular function
Evidence codes: IBA biological aspect of ancestor; IEA electronic annotation

Genes annotated directly (2):
- METTL5 (methyltransferase 5, N6-adenosine): enables, IBA; IEA
- ZCCHC4 (zinc finger CCHC-type containing 4): enables, IEA
